pantetheine-phosphate adenylyltransferase activity
Rattus norvegicus, Gene Ontology annotations

Catalysis of the reaction: ATP + pantetheine 4'-phosphate = 3'-dephospho-CoA + diphosphate.

Identifier: GO:0004595
Synonyms: ATP:pantetheine-phosphate adenylyltransferase activity; phosphopantetheine adenylyltransferase activity
Parent terms: is a adenylyltransferase activity
Aspect: molecular function
Evidence codes: IEA electronic annotation; ISO sequence orthology

Genes annotated directly (1):
- Coasy (Coenzyme A synthase): enables, IEA; ISO
